# positive regulation of signal transduction

Organism: Bos taurus
Source: Gene Ontology annotations
Aspect: biological process
Further genes annotated only to more specific terms: 858
Evidence codes: IBA biological aspect of ancestor; IEA electronic annotation; ISS sequence or structural similarity

Any process that activates or increases the frequency, rate or extent of signal transduction.

Genes annotated directly (3):
- ADIPOQ (adiponectin, C1Q and collagen domain containing): involved in, ISS
- CDKN2AIP (CDKN2A interacting protein): involved in, IBA; IEA
- GATA3 (GATA binding protein 3): involved in, ISS

Genes annotated directly: involved in, IEA (20):
- ADAM17 (ADAM metallopeptidase domain 17)
- ADGRG1 (adhesion G protein-coupled receptor G1)
- AXL (AXL receptor tyrosine kinase)
- CASP8 (caspase 8)
- CD86 (CD86 molecule)
- DLG5 (discs large MAGUK scaffold protein 5)
- ILK (integrin linked kinase)
- IRS1 (insulin receptor substrate 1)
- KDR (kinase insert domain receptor)
- LIMS1 (LIM zinc finger domain containing 1)
- LRRK1 (leucine rich repeat kinase 1)
- PRKCA (protein kinase C alpha)
- RNF220 (ring finger protein 220)
- SBNO1 (strawberry notch homolog 1)
- STK3 (serine/threonine kinase 3)
- STK4 (serine/threonine kinase 4)
- TEK (TEK receptor tyrosine kinase)
- TRIM41 (tripartite motif containing 41)
- TRIM52 (tripartite motif containing 52)
- VPS35 (VPS35 retromer complex component)

Identifier: GO:0009967
Synonyms: up regulation of signal transduction; up-regulation of signal transduction; upregulation of signal transduction
Parent terms: is a regulation of signal transduction; is a positive regulation of cell communication; is a positive regulation of signaling; is a positive regulation of response to stimulus
Regulates: positively regulates signal transduction
Child terms with annotated genes: positive regulation of cytokine-mediated signaling pathway (29); positive regulation of abscisic acid-activated signaling pathway (1); positive regulation of platelet-derived growth factor receptor signaling pathway (2); positive regulation of Wnt signaling pathway (71); positive regulation of vascular endothelial growth factor receptor signaling pathway (4); positive regulation of lipopolysaccharide-mediated signaling pathway (6); positive regulation of insulin-like growth factor receptor signaling pathway (2); positive regulation of fibroblast growth factor receptor signaling pathway (3); positive regulation of G protein-coupled receptor signaling pathway (23); positive regulation of Notch signaling pathway (20); positive regulation of smoothened signaling pathway (26); positive regulation of insulin receptor signaling pathway (10); positive regulation of antigen receptor-mediated signaling pathway (14); positive regulation of neurotrophin TRK receptor signaling pathway (3); positive regulation of Fc receptor mediated stimulatory signaling pathway (3); positive regulation of growth hormone receptor signaling pathway (1); positive regulation of pattern recognition receptor signaling pathway (65); positive regulation of transmembrane receptor protein serine/threonine kinase signaling pathway (60); positive regulation of glutamate receptor signaling pathway (3); positive regulation of vascular endothelial growth factor signaling pathway (7); positive regulation of ERBB signaling pathway (16); positive regulation of sphingolipid mediated signaling pathway (1); positive regulation of intracellular signal transduction (635); positive regulation of glucose mediated signaling pathway (3); positive regulation of receptor signaling pathway via STAT (31); positive regulation of excitatory postsynaptic potential (5); positive regulation of integrin-mediated signaling pathway (4); positive regulation of apoptotic signaling pathway (52); positive regulation of semaphorin-plexin signaling pathway (1)
